Set: labyrinthine disease
Species: Homo sapiens
Database: Harmonizome dataset DISEASES Text-mining Gene-Disease Association Evidence Scores
Set type: disease
Association: gene-disease associations from automated text-mining of biomedical literature
Measurement: association by text-mining

Genes (232):
COCH, A1BG, COL1A1, AQP2, CRLF1, PDZK1IP1, OTOS, RELN, HASPIN, OTOP1, HHLA1, AQP6, NOG, NOTCH1, AQP7, TNFRSF11B, BMP2, CLDN9, ARFRP1, AVP, HSPA4L, PHEX, AQP5, UBIAD1, ASPSCR1,
SLC26A2, HSPA4, KCNJ14, DNAH8, BMP4, SCNN1A, GJB2, BMP3, OCM2, OCM, TLR10, PTGFR, AMER1, CBLN1, PDE8A, SGSM3, SLC26A4, KCNJ9, SH3RF1, OTOP3, CD46, KCNJ4, OTOP2, ADAR, COL1A2,
TOMM20, AQP1, TGFB1, KCNJ16, CTDSP2, MRI1, NCS1, HLA-A, EML1, BTG3, UNK, CLDN14, PGRMC1, FBXO2, TMPRSS3, PDE9A, WIPF2, PDE8B, CLDN2, FRZB, CALCA, ALPG, ALPP, ALPL, TRIM37,
KCNE3, AQP3, TBPL1, CLDN6, BIN2, BMPR1B, BMP5, PRSS21, SLC43A2, TMPRSS4, NF2, AQP4, HAND1, TNFRSF1B, CD79A, FBXW2, KCNQ4, TES, TNF, FNDC3A, PDE10A, PATE1, IARS1, RGS5, DFFB,
EGR3, SMAD6, SLC50A1, ACRV1, GC, ALB, FMN1, TNIP1, POMC, HEY2, HLA-C, EN1, CACNA1F, NDUFB9, MATN3, INTS11, SP3, OMG, MPZ, NEDD4L, ASPN, HSPA1B, DYNLT1, KCNJ5, KMT2A,
PTPRN2, CLDN11, KCNJ8, PIDD1, PDSS1, KCNJ13, PTGER4, IVL, CLEC3B, CHD7, TSPAN16, SIK1, HPN, GREM2, KCNJ10, P2RY2, FLNA, SLC25A16, ICAM1, TLR8, KCNA1, ADD1, KCNJ2, NID1, RPTOR,
RUNX2, EFS, OXTR, BMPR1A, IFT122, TSPO, EPB41, CCL8, NCOA1, NFKB1, IRF7, PNOC, SLC1A3, HSPA1A, SGK1, ARHGEF1, TNFAIP3, ATP12A, ATP4A, HLA-DPB1, CCL13, PRKAR1A, ACKR5, PDE4D, MYO7A,
CCR2, CASP3, S100B, ACTB, CASP7, CLDN4, PRDX5, NDUFS7, HLA-DRB4, HSD11B1, SLC12A3, ACTG1, IL1B, HLA-DRB5, EDN3, SOX10, EDNRB, PAX3, GATA3, CCL20, LRP5, ANXA1, CETP, F11R, SELL,
ITGA4, MYD88, NOS3, CCL2, BCR, C3, XDH, BCL6, CALCR, SLC6A7, WNK1, AGT, THBD, IDS, CACNA1A, C4A, HSD11B2, PTH, PROS1, HDC, BIRC2, VCAM1, OAT, MAPK1, HLA-DQB3,
REN, PTPN22, GAD1, PI3, FASLG, FBL, BMPR2
